GO term: vesicle-mediated intercellular transport
Species: Rattus norvegicus
Database: Gene Ontology annotations
Description: A cellular transport process in which transported substances are moved in extracellular vesicles between cells; transported substances are enclosed in the vesicle lumen or located in the extracellular vesicle membrane.
Identifier: GO:0110077
Parent terms: is a intercellular transport; is a vesicle-mediated transport
Aspect: biological process
Evidence codes: IDA direct assay; ISO sequence orthology

Genes annotated directly (3):
- Arc (activity-regulated cytoskeleton-associated protein): involved in, IDA PMID:29328916
- Ephb2 (Eph receptor B2): involved in, IDA PMID:33722292
- Peg10 (paternally expressed 10): involved in, ISO
